Organism: Saccharomyces cerevisiae S288C
Source: Saccharomyces Genome Database phenotype annotations

Genes whose perturbation gives this phenotype (3):
- CLN3 (cyclin CLN3): null, classical genetics, increase in the percentage of cells arrested in G1 after treatment with cell wall stressor calcofluo PMID:39819572
- WHI5 (transcriptional repressor WHI5): overexpression, classical genetics, minor increase in the percentage of cells arrested in G1 after treatment with cell wall stressor cal PMID:39819572
- SRL3 (DNA-binding protein SRL3): overexpression, classical genetics, increase in the percentage of cells arrested in G1 after treatment with cell wall stressor calcofluo PMID:39819572

Phenotype: cell cycle progression in G1 phase: arrested (Calcofluor White)
Parent terms: is a cell cycle progression in G1 phase: arrested
